Organism: Bos taurus
Source: Gene Ontology annotations
Aspect: biological process
Evidence codes: IEA electronic annotation

Genes annotated directly (1):
- SCN11A (sodium voltage-gated channel alpha subunit 11): involved in, IEA

Further genes annotated to more specific terms (7):
ADRA1A, KCNMA1, NMB, NMBR, OXTR, SHANK1, TMC2

GO term: reflex
An automatic response to a stimulus beginning with a nerve impulse from a receptor and ending with the action of an effector such as a gland or a muscle. Signaling never reaches a level of consciousness.
Identifier: GO:0060004
Parent terms: is a response to external stimulus
Child terms with annotated genes: vestibular reflex (1); righting reflex (1); eye blink reflex (1); milk ejection reflex (1); pilomotor reflex (1); sneeze reflex (2)
